Organism: Homo sapiens
Source: Gene Ontology annotations
Aspect: molecular function
Evidence codes: IPI physical interaction

Genes annotated directly (1):
- GMEB1 (glucocorticoid modulatory element binding protein 1): enables, IPI with HSPB1 PMID:10386584

GO term: Hsp27 protein binding
Binding to Hsp27 proteins, a lightweight heat shock protein.
Identifier: GO:0051008
Parent terms: is a heat shock protein binding
